PACS1 (Homo sapiens): relations recorded in MSigDB transcription factor motif sets

PACS1 has its expression controlled by EGR1; EGR2; EGR3; ESRRA; LEF1; MEF2A; NR3C1; PAX4; PGR; RUNX1; SP1; ZEB1.